Organism: Xenopus laevis
Source: Alliance of Genome Resources disease annotations
Evidence codes: IEA electronic annotation

Associated genes (1):
- ercc4.L (excision repair cross-complementation group 4 L homeolog): implicated via orthology, IEA based on ERCC4 (Hsa)

Disease: polyneuropathy due to drug
Identifier: DOID:14184
Parent terms: is a inflammatory and toxic neuropathy
